ZFP62 (ZFP62 zinc finger protein)
Homo sapiens, ChEA3 tissue library, brain

Content: genes co-expressed with the factor in samples of this tissue

Co-expressed genes (300):
Z84721.4, RP11-626A5.2, RP11-12A20.12, RP11-12A20.11, MARCHF11, OR7D4, GOLGA8H, RP1-179N16.3, AC144568.4, RP1-315G1.1, FBXO38, DEPDC7, RP11-550I24.3, SELENOV, PDE9A, GPR75-ASB3, RNF10, JTBP1, LAMTOR3, RPL34P6, TACR2, RP11-793H13.12, AC109638.1, DDX43P2, DUX4L33,
BSNDP3, CPA2, AURKC, SRSF6, KRT8P35, KRT71, DNM1L, SLC26A5, AP001052.1, NPAP1P3, AC006115.6, RP11-797J4.1, AP1B1P1, RP11-548K12.6, TMEM43, CDH16, TEX13D, SLC39A11, NOXO1, RP11-574M7.1, GOLGA8S, SH3RF1, STAG1, DPYSL2, SYCP1,
EIF4EP1, AC004980.9, ZNF660, RP11-719L21.1, ATOSA, PDE6C, POLR2J2, PHC1, PTCHD3, CH17-13I23.3, ASXL3, IL31RA, RP11-355I22.8, ST7, RP1-145M24.1, TLK1, ATP6V1G1P2, STON2, BTRC, NXNL2, STMN1, ETV6, UGT1A1, ALDH6A1, ASB3,
CDH26, UBE2W, SLC35D4, ASB4, TIA1, HACD3, TXNP6, AC008072.1, MMADHC, SET, ZNF286A, SFTA3, RP11-527L4.9, WASHC2C, H2BC20P, INTU, GSKIP, RP11-113D6.10, SLC34A2, TAS2R30, CYP4A11, WTAP, RPL23AP77, BAZ2B, COPS4,
CASP2, RP1-76C18.1, ZNF812P, AC097523.3, UTY, TCF23, WDR19, GPBP1, RP11-330M2.3, ETNK1, PUS7L, TMEM231, EIF2B3, CSGALNACT2, HMGN4, FSD2, NCK1, PUM2, SEC23IP, ZNF441, RP1-228P16.7, MTPAP, DELEC1, CCNE2, PHIP,
ESD, DHX36, CCNYL2, GCSAML, SLC5A1, SBNO1, DMTF1, CCDC169, SULT1C5P, ZNF252P, KIAA1191, TRIP11, IFT70B, INTS4, PRAMEF1, PTBP2, TP53BP1, ARID2, POTEC, SULT1E1, CBX3P2, RP11-153M7.3, TIGD1, RP11-1134I14.2, SYNE2,
BACH1, PXMP4, BARD1, FCRL1, MARCKS, SRSF3, EFCAB3, ACY1, LRP6, TUBA1A, COX15, MMRN2, ITK, SPATA2P1, CNOT9, CSNK1G1, AHCYP5, TPH2, CNOT8, PALB2, RBKS, MAPK1IP1L, RP11-307A17.2, ALG10B, RP11-508N12.3,
POGLUT1, TMEM33, TTC21B, GOLGA2P11, RP11-460E7.8, NFIA, RP11-428G5.7, ALX3, SOX4, NUTF2P5, RP11-831F12.3, RP11-537I16.2, CCDC159, RP11-12N13.1, OPRM1, LINC02898, RP11-44F14.1, TSPYL3, ZNF207, GGNBP1, PARP15, CCDC83, RP11-551L14.4, HCAR2, RP11-162A12.3,
ZNF518B, C1QTNF9, SRSF10, BTLA, ZNF570, DCLRE1C, RP11-749H20.3, CTSLP2, CAVIN4, CCND2, RP11-490K7.4, TCF4, PPIP5K2, BCHE, ZNF322P1, PTPRC, ALPK1, NUP160, BNIP3L, MCOLN3, HNRNPH1, PAFAH1B2, ZEB1, LAMA4, FBXO36,
RUBCN, MRPL50, ZNF10, NUP107, POU5F2, EIF4E, UPK1A, TMPRSS11BNL, OPN1SW, NFIB, MPPED2, RDH16, MCOLN2, CABP4, FOXG1, FCRL5, ZNF502, CAPZA1, THRAP3, CYSLTR1, RPS15AP18, CYP4F11, SH2D6, MAP1B, ZNF763,
SLC30A2, SIAH3, LYARP1, TOB1, H3-3B, LDHAL6CP, RP11-492D6.3, RP4-635E18.9, KATNAL1, LARP1P1, HTN3, RBMS3, SLX4IP, POLR2C, ERVW-1, NIPBL, CSNK1A1, CLCN3P1, ZNF410, EPPIN, METTL3, CFAP69, REXO1L1P, RLF, INSR,
JAKMIP2, PCK1, ARF6, AP002962.1, C4BPB, ZNF600, RRM1, BBOF1, RP11-402K9.1, ZNF716, RBBP6, IQCF3, RP11-572P18.1, DERL2, TMEM67, HERC2P9, TRIM26, LINC00680, ADGRE2, KCNE1, RP4-669P10.19, SRBD1, RP11-368M16.6, HTN1, DYNAP
